# grinder

Organism: Caenorhabditis elegans
Source: WormEnrichr library Anatomy AutoRIF
Set type: genes linked to the term through PubMed papers that mention both

Genes (15):
- abu-14 (Activated in Blocked Unfolded protein response)
- csk-1 (Serine-threonine/tyrosine-protein kinase catalytic domain-containing protein;Tyrosine-protein kinase csk-1)
- dpy-17 (Cuticle collagen dpy-17)
- nas-21 (Zinc metalloproteinase-like protein nas-21)
- nas-39 (Zinc metalloproteinase nas-39)
- nas-5 (Zinc metalloproteinase nas-5)
- nas-6 (Metalloendopeptidase;Zinc metalloproteinase nas-6)
- nas-7 (Zinc metalloproteinase nas-7)
- nex-1 (Annexin)
- nex-2 (Annexin)
- nex-3 (Annexin)
- pgp-5 (P-GlycoProtein related)
- rab-6.2 (Ras-related protein rab-6.2)
- src-1 (Tyrosine protein-kinase src-1)
- src-2 (Tyrosine protein-kinase src-2)
